# mRNA 5'-cap (guanine-N7-)-methyltransferase activity

Organism: Aspergillus nidulans FGSC A4
Source: Gene Ontology annotations
Aspect: molecular function
Evidence codes: IBA biological aspect of ancestor; IEA electronic annotation

Catalysis of the reaction: S-adenosyl-L-methionine + G(5')pppR-RNA = S-adenosyl-L-homocysteine + m7G(5')pppR-RNA. m7G(5')pppR-RNA is mRNA containing an N7-methylguanine cap; R may be guanosine or adenosine.

Genes annotated directly (1):
- abd1 (mRNA (guanine-N7)-methyltransferase): enables, IBA; IEA

Identifier: GO:0004482
Parent terms: is a N-methyltransferase activity; is a mRNA methyltransferase activity
